Gene list: MP_ABSENT_DENTATE_GYRUS
Species: Mus musculus
Database: MSigDB 2026.2.Mm, Mammalian Phenotype Ontology
Description: lack of the section of the hippocampus normally situated above the gyrus hippocampi and composed of three layers, the molecular, granular, and polymorphic layers
Exact source: MP:0000814

Members (5):
Dmrta2 Emx2 Lef1 Lhx5 Nfib
